# BICR 6

Organism: Homo sapiens
Source: Enrichr library DepMap CRISPR GeneDependency CellLines 2023
Set type: genes whose CRISPR knockout reduces the fitness of a cancer cell line
Resource: https://depmap.org/

Genes (403):
POLR2M, CAMLG, MPDU1, ACSL3, OST4, DPY19L2, CNOT9, SFTA2, POM121, YAP1, TRIP13, C17orf58, GPI, CTNNA1, ARID2, KCNK7, RAB5C, REXO2, ZNF143, SRRM2, DPM2, MAP1LC3A, ZNF687, BTAF1, GPRIN2,
C2orf68, SCNM1, EGLN1, ANKRD49, ZNF789, COG7, TBC1D28, MBTPS2, HAPLN2, MTMR4, NFE2L3, FANCF, DYNLT1, ATP5ME, LRRC37A3, MPHOSPH8, HOXA9, GPR45, FADD, TBC1D10C, ICE2, CASC3, SCRN2, LAMTOR4, POLE3,
SLC35B2, ZFP36L1, RASGRP2, KMT2D, FBLIM1, NFATC2IP, PLEKHM1, CSH2, VPS4A, PDCD5, HTT, TOMM70, MEMO1, HAPSTR1, TMEM53, PSD4, UCHL5, PF4, ISYNA1, RNF168, FCHO2, MIOS, RGP1, DPM3, FAHD2A,
FAM89B, XRCC1, NUP35, SLC25A28, RRAGC, PDCL3, MRPL19, YTHDF2, RCC1L, RCOR2, TGFBR1, PRKRIP1, CNOT11, POLR1G, NR2C2AP, GRHL2, CHKA, SDHAF2, SGCA, RBM10, CA5A, GOLGA8N, KIF14, LLPH, MTCH2,
FOSL1, TRIM28, BARD1, TP63, ACACA, PEF1, HSF1, HSD17B10, ZNF428, KLHL11, VPS54, BRI3, C1QTNF4, CEP97, GMNN, STEEP1, RRP36, ELMOD3, TTC7A, ARL4D, MYO18A, LDLR, KCNJ9, NCOA4, GID4,
PPME1, OTUD5, BRMS1, SREBF1, PTTG1, LTB4R2, LRRC37B, TRIM9, AK2, MEN1, TIGD3, PACS1, ATP23, CIAO2A, PCED1B, HSD17B12, CEP131, SCGB2A1, CPAMD8, SLC44A3, UBE2S, GGNBP2, ARMC10, EXT1, TWF1,
STRIP1, WARS2, COIL, OTX1, RCE1, CIT, PPIH, LST1, TRIM45, NUP58, TYRO3, YPEL3, RMND5A, TYW1, WWTR1, PRG4, NME2, TIMM17A, RDM1, TIMM8A, MZT2A, SETDB1, IMMT, CNIH4, METTL15,
PIGS, LIN7C, JUNB, PPA2, VPS50, YIPF3, RRAGA, PIGH, JTB, SOWAHC, NUTM2A, RAPGEFL1, MAP4K2, MYBL2, CASTOR2, MLX, METTL1, DERL2, MED24, PMVK, EMC1, PABIR1, FBLN7, HUS1, SSR2,
PC, MON2, DNAJB12, RELA, KRTCAP2, HAP1, ANXA8L1, NXT1, TRIM61, STAMBP, ERBB2, DGKZ, GRN, TMSB10, METTL17, RAD23A, SCG5, C1QTNF9, YPEL1, EPN3, RNF123, TFAP4, MRPL17, RAB6A, PRDM10,
KLF7, ARF6, CNIH2, CCDC144A, KIF2C, KIAA2013, RAD54L, SPAG5, KATNB1, MYO15A, NSMCE1, PTDSS1, KIFBP, TGFBR2, H2AC8, HJV, MXRA7, DPPA5, EED, HNRNPD, DDX19A, CHRM4, ERCC4, COMMD9, MRPS35,
MAST1, UGCG, ARF1, FAM50A, MTF1, SLC30A9, KRAS, BRK1, CCDC12, PARS2, GRK2, NUPR2, TRAF4, CEPT1, SLC3A2, TNPO1, MSL1, SUZ12, SIPA1, BLTP2, DPM1, CSDE1, REV3L, PYGM, HAPLN4,
DCP2, MT2A, ALG5, TMEM165, CENPP, SCGB1D1, ZNRD2, PEX1, AP2A1, PACSIN3, BAP1, CACNB3, PITRM1, PTCD1, TAF1D, CRYGC, FLII, SMIM7, OR4C46, SPNS1, ESRRA, TBKBP1, USE1, TMED5, COQ2,
KIF18B, AP1G2, TXNRD1, KIF22, ZDHHC24, LGALS9B, MRPL23, RBP3, PRCC, LTBP3, NRDC, TUBB4B, VPS53, RBSN, GJA3, TEN1, NEUROG3, DHX29, CDK6, KLF5, CLK2, MRPL16, HAX1, P2RY6, ENO1,
DDN, SCYL1, MAP3K11, RASA4, HNRNPUL2, TOX4, GAS2L2, GAB1, INTS10, BAZ1B, NASP, SUGP2, FAF2, EDC4, DHX30, TAF6L, VKORC1L1, IRF2BP2, DNAJA1, AMBRA1, ZC3H13, TRAF2, TBC1D8, SZT2, SLFNL1,
ABHD11, KCTD10, JMJD6, NCKAP1, FAM229A, HNRNPF, ALDOC, VPS26A, PCNX3, OLFML3, KCTD7, FAAP24, VTI1B, RNF181, CTDNEP1, HK2, GPATCH1, CORO6, TOR2A, VPS52, KIAA1143, PRDX2, NISCH, UNC45A, ERBB3,
HECTD1, SLC33A1, NAA40, MIB1, INHBE, CUL2, FANCM, MDH2, UBR5, EPOP, GET4, CTXN1, DROSHA, F11R, GATAD2A, UNC50, MOG, NDUFB4, THRAP3, FMNL1, TLCD1, KRTAP4-3, SNRPA, TECR, RHBDF1,
RSAD1, XYLT2, PPARGC1B
